Organism: Mus musculus
Source: miEAA, GO Annotations indirect mature

microRNAs (69):
mmu-miR-1199-5p, mmu-miR-124-3p, mmu-miR-1192, mmu-miR-883b-5p, mmu-miR-466a-5p, mmu-miR-1195, mmu-miR-190a-5p, mmu-miR-1896, mmu-miR-1942, mmu-miR-466k, mmu-miR-669p-5p, mmu-miR-466d-3p, mmu-miR-292a-5p, mmu-miR-466e-5p, mmu-miR-873a-5p, mmu-miR-297b-5p, mmu-miR-709, mmu-miR-764-5p, mmu-miR-876-5p, mmu-miR-1187, mmu-miR-466n-3p, mmu-miR-410-3p, mmu-miR-466d-5p, mmu-miR-669f-3p, mmu-miR-1954,
mmu-miR-5135, mmu-miR-466e-3p, mmu-miR-451a, mmu-miR-290a-5p, mmu-miR-181a-5p, mmu-miR-669f-5p, mmu-miR-883a-3p, mmu-miR-5101, mmu-miR-216b-5p, mmu-miR-363-5p, mmu-miR-495-3p, mmu-miR-297a-5p, mmu-miR-669a-5p, mmu-miR-2136, mmu-miR-129-5p, mmu-miR-218-5p, mmu-miR-3065-5p, mmu-miR-466p-5p, mmu-miR-194-5p, mmu-miR-3089-5p, mmu-miR-26a-5p, mmu-miR-5104, mmu-miR-155-5p, mmu-miR-466i-5p, mmu-miR-188-5p,
mmu-miR-706, mmu-miR-467g, mmu-miR-466l-5p, mmu-miR-511-3p, mmu-miR-466a-3p, mmu-miR-3071-5p, mmu-miR-297c-5p, mmu-miR-122-5p, mmu-miR-669m-3p, mmu-miR-883b-3p, mmu-miR-344e-3p, mmu-miR-339-5p, mmu-miR-669l-5p, mmu-miR-298-5p, mmu-miR-1198-5p, mmu-miR-344d-3p, mmu-miR-223-3p, mmu-miR-136-5p, mmu-miR-297b-3p

microRNA set: response to ATP (GO:0033198)
